# SID 7969543

Organism: Homo sapiens
Source: Probes & Drugs

Targets (5):
- ALDH1A1 (aldehyde dehydrogenase 1 family member A1): biochemical pActivity 4.4
- HSD17B10 (hydroxysteroid 17-beta dehydrogenase 10): biochemical pActivity 4.5
- KDM4E (lysine demethylase 4E): biochemical pActivity 4.4
- NR5A1 (nuclear receptor subfamily 5 group A member 1): biochemical pActivity 6.12; cellular pActivity 7.52
- TSHR (thyroid stimulating hormone receptor): biochemical pActivity 4.6
